# cloacal chamber

Organism: Danio rerio
Source: Alliance of Genome Resources curated wild-type expression
Aspect: zebrafish anatomy

Space proximal to the urogenital pore where the pronephric duct, intestine and the oviduct or sperm duct  empties.

Genes expressed here (29):
- aqp3a (aquaporin 3a): (Pharyngula:Prim-5, RNA in situ) PMID:17953490; (Hatching:Long-pec, RNA in situ) PMID:17953490
- camk2g1 (calcium/calmodulin dependent protein kinase II gamma 1): (Larval:Protruding-mouth, RNA in situ) PMID:21752935
- cdkn1ca (cyclin dependent kinase inhibitor 1Ca): (Pharyngula:Prim-5, RNA in situ) PMID:21147088; (Segmentation:20-25 somites, RNA in situ) PMID:21147088
- cers2a (ceramide synthase 2a): (Pharyngula:Prim-5, RNA in situ) PMID:23203913; (Segmentation:14-19 somites, RNA in situ) PMID:23203913
- dag1 (dystroglycan 1): (Pharyngula:Prim-15, immunohistochemistry) PMID:18632251; (Pharyngula:Prim-15, RNA in situ) PMID:18632251
- evx1 (even-skipped homeobox 1): (Hatching:Long-pec, RNA in situ) PMID:21596840; (Pharyngula:Prim-15, RNA in situ) PMID:23213452; 2 more
- fkrp (fukutin related protein): (Pharyngula:Prim-15, RNA in situ) PMID:18632251
- fktn (fukutin): (Pharyngula:Prim-15, RNA in situ) PMID:18632251
- gata3 (GATA binding protein 3): (Hatching:Long-pec, RNA in situ) PMID:17953490
- gpc5a (glypican 5a): (Segmentation:20-25 somites, RNA in situ) PMID:24244720
- icn (ictacalcin): (Larval:Day 5, RNA in situ) PMID:18275604
- irf6 (interferon regulatory factor 6): (Segmentation:20-25 somites, RNA in situ) PMID:15939375
- isl2a (ISL LIM homeobox 2a): (Pharyngula:Prim-5, RNA in situ) PMID:23136389
- large1 (LARGE xylosyl- and glucuronyltransferase 1): (Pharyngula:Prim-15, RNA in situ) PMID:18632251
- large2 (LARGE xylosyl- and glucuronyltransferase 2): (Pharyngula:Prim-15, RNA in situ) PMID:18632251
- mecom (MDS1 and EVI1 complex locus): (Pharyngula:Prim-5, RNA in situ) PMID:17953490; (Hatching:Long-pec, RNA in situ) PMID:17953490
- myd88 (MYD88 innate immune signal transduction adaptor): (Hatching:Long-pec, RNA in situ) PMID:19218482; (Pharyngula:Prim-5, RNA in situ) PMID:19218482
- ndst3 (N-deacetylase/N-sulfotransferase (heparan glucosaminyl) 3): (Segmentation:14-19 somites, RNA in situ) PMID:36503154
- pax2a (paired box 2a): (Pharyngula:Prim-5, RNA in situ) PMID:17727832
- plce1 (phospholipase C, epsilon 1): (Pharyngula:Prim-5, RNA in situ) PMID:19332147; (Hatching:Long-pec, RNA in situ) PMID:19332147
- pomt1 (protein-O-mannosyltransferase 1): (Pharyngula:Prim-15, RNA in situ) PMID:18632251
- prdm1a (PR domain containing 1a, with ZNF domain): (Pharyngula:Prim-15, RNA in situ) PMID:19777590; (Segmentation:26+ somites, RNA in situ) PMID:18231586; 3 more
- soul2 (heme-binding protein soul2): (Larval:Protruding-mouth, RNA in situ) PMID:21440679; (Segmentation:14-19 somites, RNA in situ) PMID:21440679
- st3gal7 (ST3 beta-galactoside alpha-2,3-sialyltransferase 7): (Larval:Day 6, RNA in situ) PMID:19542236
- tbx2a (T-box transcription factor 2a): (Segmentation:14-19 somites, RNA in situ) PMID:10331981; (Segmentation:20-25 somites, RNA in situ) PMID:10331981
- trpc6a (transient receptor potential cation channel, subfamily C, member 6a): (Larval:Protruding-mouth, RNA in situ) PMID:24038627
- trpm4a (transient receptor potential cation channel, subfamily M, member 4a): (Pharyngula:Prim-5, RNA in situ) PMID:23908157; (Larval:Protruding-mouth, RNA in situ) PMID:23908157; 1 more
- unc5b (unc-5 netrin receptor B): (Hatching:Long-pec, RNA in situ) PMID:17708418
- vox (ventral homeobox): (Hatching:Long-pec, RNA in situ) PMID:21596840

Further genes annotated to more specific terms (24):
s100v2, cldn3c, emx1, id:ibd1152, wu:fq20e08, id:ibd5045, rp2, foxj1a, myh9a, itgb1b.1, kif17, litaf, bmper, khdrbs1a, cldne, wu:fc23b05, col27a1a, cd63, ctps1a, glulb, id:ibd5098, rps6ka3a, lama1, cfl1

Identifier: ZFA:0000330
Synonyms: cloaca lumen
Parent terms: is a anatomical entity; is a anatomical space; part of cloaca
Child terms with annotated genes: pronephric duct opening (24)
